cellular response to low-density lipoprotein particle stimulus
Bos taurus, Gene Ontology annotations

Any process that results in a change in state or activity of a cell (in terms of movement, secretion, enzyme production, gene expression, etc.) as a result of a low-density lipoprotein particle stimulus.

Identifier: GO:0071404
Parent terms: is a response to lipoprotein particle; is a cellular response to lipoprotein particle stimulus
Child terms with annotated genes: cellular response to oxidised low-density lipoprotein particle stimulus (4)
Aspect: biological process
Evidence codes: IEA electronic annotation; ISS sequence or structural similarity

Genes annotated directly (2):
- CD9 (CD9 molecule): involved in, IEA; ISS
- FCER1G (Fc epsilon receptor Ig): involved in, ISS; IEA

Genes annotated directly: involved in, IEA (6):
- TGFB1 (transforming growth factor beta 1)
- SREBF2 (sterol regulatory element binding transcription factor 2)
- SYK (spleen associated tyrosine kinase)
- LDLR (low density lipoprotein receptor)
- SOCS5 (suppressor of cytokine signaling 5)
- RXRA (retinoid X receptor alpha)

Genes annotated directly: involved in, ISS (4):
CD36, CD81, ITGB1, ITGB2

Further genes annotated to more specific terms (4):
- TICAM1 (TIR domain containing adaptor molecule 1)
- MIA3 (MIA SH3 domain ER export factor 3)
- TLR6 (toll like receptor 6)
- AKT1 (AKT serine/threonine kinase 1)
